mmu-miR-598
Mus musculus, Enrichr library TargetScan microRNA 2017

Set type: predicted targets of a microRNA
Resource: http://www.targetscan.org/

Genes (489):
Aak1, Abca1, Abcd3, Abcd4, Abcf2, Ablim3, Acbd3, Acer2, Adamts2, Adamts5, Adcy6, Add2, Adgrg5, Adi1, Adtrp, Afdn, Agps, Agt, Ak4, Akt3, Alg1, Alg10, Ammecr1, Amotl2, Ankrd44,
Ankrd46, Anxa7, Hap1, Aqp1, Arf5, Arfip1, Arhgap42, Arhgap6, Arhgef15, Ark2c, Arl4a, ARMS2, Arpp19, Asb15, Atad2b, Atg13, Atg2b, Atp11a, Atp6v1c1, Atrn, B4galt5, B4galt6, Bach1, Bad, Banp,
Bcl11b, Bcr, Brap, Brd4, Brk1, Btbd7, C18ORF63, C22ORF46, C5ORF51, C6ORF106, Cacna1b, Cacna2d1, Cadm1, Camsap1, Carf, Casp7, Ccdc186, Ccdc25, Ccdc89, Ccdc93, Ccn1, Ccn6, Ccsap, Ccser1, Cdc42bpa,
Cdc50a, Cdk6, Cdkl2, Cep162, Cers6, Chd5, Cherp, Chmp2b, Clasp2, Clcn4, Clec16a, Clk2, Clmn, Cln5, Cluh, Cmtm4, Cmtr2, Cnot6l, Col17a1, Col4a4, Commd6, Copz1, Coq7, Cplx3, Cpox,
Cpped1, Creb1, Creg1, Crk, Csrnp2, Cstf1, Cstf2, Cul2, CXORF56, Cyb561, CYP2F1, Cyth4, Dab2, Dagla, Daw1, Dclk1, Dcp1a, Dcun1d2, Dcx, Ddhd1, Dgke, Dhx35, Dido1, Dlc1, Dlgap2,
Dmd, Dnajc13, Dner, Dnm1l, Dpy19l4, Dusp1, E2f7, Eef2kmt, Egf, Ehd1, EIF2S3, Eif4e3, Emx1, Epg5, Erlin2, Esrrb, Etnk1, Fam53b, Fam91a1, Fkbp9, Flrt1, Flvcr1, Fnip2, Foxj2, Foxk2,
Frem2, Fry, Fryl, Fsip1, Fstl4, Fto, Fyb1, Gabpa, Galm, Gatm, Gid4, Gja3, Gli3, Gna13, Gnaq, Golga1, Gopc, Gpc1, Gpr179, Grb10, Grem1, Hccs, Hdac11, Hebp1, Hephl1,
Hey2, Hic2, Hipk2, Hnrnpd, Hnrnpk, Hoga1, Cpd, Hoxa3, Hoxc6, Hspa12a, Hus1, Ice2, Id2, Igf1r, Il21r, Ilf3, Insyn2a, Ints7, Ipcef1, Isl1, Itpkb, Itpr1, Jag1, Jph1, Kbtbd6,
Kcna6, Kcnk10, KCNK17, Kcnn3, Kcnt2, Kdm4a, Kif1a, Kif21b, Kif27, Kl, Klc1, Klf12, Klhdc10, Klhl28, Kpna1, L3mbtl3, Larp4, Lax1, Lhfpl3, Lifr, Limch1, Lin28a, Lin7c, Lipa, Lipg,
Lmx1a, Lrba, Lrrc59, Lrrc8c, Ltbp2, Maml3, Man1a2, Map3k2, Map3k9, Map6, Mark1, Marveld1, Masp1, Mecp2, Med13, Med14, Meis1, Meltf, Met, Mettl21a, Mical3, Minpp1, Mios, Mpz, Mro,
MS4A6A, Msrb3, Mtch2, Mtdh, Mtmr6, Mtpn, Mtss1, Mylip, Myo5b, Mysm1, N4bp2l2, Nap1l1, Natd1, Ncbp1, Ncor1, Nefl, Nek2, Nek7, Nek9, Nemf, Neurl1b, Nfat5, Nid1, Ninj2, Nipsnap1,
Nkain2, Nkx2-2, Nkx2-5, Nme9, Nphp3, Nr2e1, Nr4a1, Nsf, Ntaq1, Ntrk2, Nudt16, Ola1, Onecut2, Osbpl8, Osbpl9, Pabir2, Pan3, Pank1, Papolg, Pard3b, Pax3, Pcdh15, Pcdh7, Pcdh9, Pde4d,
Pdgfb, Pdzd2, Pfkfb4, Pgk1, Phf21a, Phka2, Phox2b, Phtf2, Pik3r3, Pikfyve, Pkp1, Plek, Plekhg7-ps1, Poglut1, Popdc2, Ppfia1, Ppil1, Ppp1r3d, Ppp2r2a, Ppp2r5c, Ppp3cb, Ppp3r2, Prdm12, Prickle2, Prkn,
Pros1, Prps1l1, Prune1, Psmc2, Psmd14, Pten, Pgf, Ptpn14, Ptprj, Pus7l, Rab11fip5, Rab22a, Rab31, Ralgapa2, Rasl11b, Rbbp6, Rbm12, Rbm15b, Rbm27, Rbm39, Rc3h1, Rec8, Reep3, Reep5, Rell1,
Rictor, Ripk2, Rmdn3, Rnf150, Rnf187, Rnf38, Rnf44, Rngtt, Rps6ka6, Rragd, Rrp15, Rtn4r, Ryk, Sass6, Scd1, Scn1a, Scn2a, Secisbp2l, Seh1l, Sema5a, Senp2, Sla, Sertad2, Set, Sfmbt2,
Sh2d4b, Sh3glb1, Shc3, Shisa2, Shox2, Siglec1, Ski, Slain2, Slc17a7, Slc24a1, Slc24a4, Slc25a15, Slc25a18, Slc25a40, Slc2a10, Slc35b4, Slc35d3, Slc35e3, Slc41a2, Slit1, Slk, Smad2, Smchd1, Smcr8, Sms,
Sntb1, Socs4, Socs5, Sohlh1, Sort1, Sox11, Sp1, SPATA8, Spock1, Srf, Srl, St6gal2, St8sia1, St8sia2, St8sia3, Stac3, Stn1, Stum, Supt6, Supt7l, Syt6, Tab1, Taf5l, Tafa2, Tapt1,
Tasor, Tbc1d24, Tcea2, Tet2, Tfdp2, Tfec, Thbd, Thbs2, Them6, Thsd4, Tia1, Timp2, Tlcd4, Tll2, Tmcc3, Tmem107, Tmem123, Tmem14a, Tmem151b, Tmem163, Tmem170b, Tmem19, Tmem232, Tmem263, Tmem45a,
Tmem50a, Tmem50b, Tmem9b, Tmprss4, Tmtc4, Tnn, Tnrc6a, Tnrc6b, TP63, Trhde, Trim23, Trim33, Ttc7, Txndc16, Ube2j1, Ube2k, Unk, Usp10, Usp30, Usp33, Vapb, Vcl, Vsx1, Was, Wdr33,
Wnk3, Wnt4, Wwc2, Wwtr1, Yod1, Zbtb24, Zbtb8b, Zdhhc23, Zeb2, Zfp12, Zfp647, Zfp704, Zic3, ZNF154
